# Ganglioside GT1c (d18:0/14:0)

Organism: Homo sapiens
Source: Harmonizome dataset HMDB Metabolites of Enzymes
Set type: metabolite
Association: protein-metabolite associations by manual literature curation
Measurement: association by literature curation

Genes (39):
PIGK CD1D PLEKHA8P1 GM2A PIGZ PIGN GBA2 PLEKHA8 PIGL PIGF PIGG PIGT PIGY GLTPD2 PIGP B3GALT5 CD1A PIGX CD1E NPC2 GPAA1 PIGC PIGV PIGO GBGT1
PIGA B3GNT5 CPTP PIGU PIGQ PIGM PIGB PIGW CD1C PIGS LBP GLTP CD1B PIGH

Link: http://www.hmdb.ca/metabolites/HMDB11993
